Compound: Dipropyl-5-CT
Species: Homo sapiens
Database: DSigDB
Evidence: PubChem bioassay activity

Targets (6):
- HTR1F (5-hydroxytryptamine receptor 1F)
- CYP1A2 (cytochrome P450 family 1 subfamily A member 2)
- HTR7 (5-hydroxytryptamine receptor 7)
- CYP2D6 (cytochrome P450 family 2 subfamily D member 6 (gene/pseudogene)): Potency 39.8107 uM
- HTR1D (5-hydroxytryptamine receptor 1D)
- HTR1B (5-hydroxytryptamine receptor 1B)
